Small_Intestine-cd8-positive, alpha-beta t cell
Homo sapiens, Harmonizome dataset Tabula Sapiens Gene-Cell Associations

cd8-positive, alpha-beta t cell from small intestine associated with CL_0000625 (Tabula Sapiens)

Set type: cell type
Association: gene-cell type associations by differential expression of gene across cell types
Measurement: gene expression by RNA-seq

Genes (100):
CRTAM, CCL4, XCL1, CD160, CD8A, KLRC4, KLRD1, LDLRAD4, KLRK1, XCL2, PTPN22, GZMB, SLA2, LAG3, CD7, TSPYL2, GNG2, CCL5, IFNG, ADGRE5, RUNX3, SYTL3, CD8B, APBA2, IL21R,
CNOT6L, SH2D2A, PARD6G, CDC14A, PDE3B, CD96, PARP8, CNOT10, JMY, SCUBE1, ANKRD28, CREM, PTGER4, OXNAD1, FYN, STAT4, PBX4, SERPINB9, TNFAIP3, CCNH, PDE4D, SLC7A5, CD226, KLRC1, TMIGD2,
ZNF80, REL, CLEC2D, KLRC4-KLRK1, PARD6A, ADAMTS17, RNF125, ITPRIPL1, RNF19A, BRD1, HERPUD2, DTHD1, GZMM, GPR55, GML, KIF13B, ZFYVE28, GFI1, LPAR2, GZMH, GPR171, PRR7, CST7, IDS, CASP8,
RGS1, CDC42SE2, CHRNE, JUND, ABCB1, PHF20, AKNA, HECA, ATP1B3, RAB8B, MASTL, ZBED4, GZMA, FNBP1, RELB, FAM177A1, CD3D, CXCR3, SAMSN1, LEPROTL1, ARHGAP9, HIPK1, CCL4L2, BCL2L11, IL2RB
